Organism: Homo sapiens
Source: Enrichr library Rare Diseases AutoRIF ARCHS4 Predictions
Set type: genes associated with a disease
Resource: https://amp.pharm.mssm.edu/geneshot/

Genes (200):
ABCC1 ABCD1 ACP2 ACSL1 ADORA2A AMPD3 ANPEP ARAP1 ARHGAP31 ARHGEF10L ARHGEF11 ARHGEF2 ATP13A3 BCL3 C1QA C1QC C3AR1 CAPG CAPZB CCR5 CCRL2 CD14 CD163 CD274 CD40
CD68 CD81 CDKN1A CEBPB CHMP4B CHPF2 CLCN7 CMKLR1 CREG1 CSF1R CTSA CTSB CTSD CTSL CTSZ CXCL16 CXCL3 CYP27A1 DHX58 DOT1L DRAM1 EHD1 ELF4 ELL EMILIN2
ENG FAM20C FCGRT FLVCR2 FOLR2 FOSL2 FTL FURIN GAA GAK GM2A GNAI2 GNS GPR84 GRAMD1A GRINA GRN H6PD HCK HELZ2 HEXB HMOX1 ICAM1 IER3 IFI30
IFNGR2 IGF2R IL13RA1 IL1RN IL27 INSIG1 IRAK2 ISY1-RAB43 LACTB LAMP1 LGMN LHFPL2 LILRB2 LILRB4 LILRB5 LRP1 LRP10 MAN2B1 MAPKAPK2 METRNL MGAT1 MMP14 MMP19 MMP9 MOB3C
MOGS MSC MVP MYO9B NAGLU NECTIN2 NFKB1 NFKB2 NFKBIE NINJ1 NIPAL4 NPC2 NPL NR1H3 NUCB1 OGFR OSCAR OSGIN1 PDCD1LG2 PFKFB3 PI4K2A PIK3R5 PILRA PIM3 PLAUR
PLD3 PLEKHM2 PLEKHO1 PLEKHO2 PLXND1 PNPLA6 PPARD PPP1R12C PPP1R18 PSAP PTGS2 PTPN1 PXDC1 RAB20 RAB35 RAB5C RAB7B RAPGEF1 RELB RIPK1 RNASE1 RNF19B RRBP1 SBNO2 SDF4
SEC61A1 SIGLEC1 SIGLEC9 SIRPA SLAMF7 SLC15A3 SLC16A3 SLC2A6 SLC43A2 SLCO2B1 SNX9 SOCS3 SOD2 SPHK1 SPSB1 SQOR SQSTM1 SRC STAB1 STK40 TBC1D2B TCIRG1 TFE3 TGOLN2 TICAM1
TLN1 TLR2 TMBIM1 TMEM127 TMEM51 TNFAIP2 TNFRSF1A TNFRSF1B TNIP1 TNS3 TOM1 TPCN1 TPP1 TRAF1 TRIM25 TRIP10 TSPAN4 TYMP UNC93B1 VASP VSIG4 WDR1 WDR81 ZC3H12A ZDHHC5

Gene list: Kienbock's disease
